germinal center formation (GO:0002467)
Homo sapiens, miEAA, GO Annotations indirect mature

microRNAs (75):
hsa-let-7b-5p, hsa-let-7c-5p, hsa-miR-122-5p, hsa-miR-129-5p, hsa-miR-1297, hsa-miR-130a-5p, hsa-miR-1323, hsa-miR-135b-5p, hsa-miR-145-5p, hsa-miR-149-5p, hsa-miR-152-3p, hsa-miR-181a-5p, hsa-miR-181b-5p, hsa-miR-181c-5p, hsa-miR-181d-5p, hsa-miR-21-5p, hsa-miR-214-3p, hsa-miR-218-5p, hsa-miR-223-3p, hsa-miR-23a-3p, hsa-miR-23b-3p, hsa-miR-23c, hsa-miR-24-3p, hsa-miR-26a-5p, hsa-miR-26b-5p,
hsa-miR-302a-3p, hsa-miR-302b-3p, hsa-miR-302c-3p, hsa-miR-302d-3p, hsa-miR-302e, hsa-miR-3064-5p, hsa-miR-338-3p, hsa-miR-3652, hsa-miR-3691-3p, hsa-miR-372-3p, hsa-miR-373-3p, hsa-miR-4262, hsa-miR-4284, hsa-miR-4430, hsa-miR-4465, hsa-miR-4505, hsa-miR-4668-5p, hsa-miR-499a-3p, hsa-miR-512-3p, hsa-miR-515-5p, hsa-miR-5195-3p, hsa-miR-519d-5p, hsa-miR-519e-5p, hsa-miR-520a-3p, hsa-miR-520b-3p,
hsa-miR-520c-3p, hsa-miR-520d-3p, hsa-miR-520e-3p, hsa-miR-548ae-3p, hsa-miR-548ah-3p, hsa-miR-548aj-3p, hsa-miR-548am-3p, hsa-miR-548aq-3p, hsa-miR-548j-3p, hsa-miR-548o-3p, hsa-miR-548x-3p, hsa-miR-5580-5p, hsa-miR-5695, hsa-miR-5697, hsa-miR-5787, hsa-miR-649, hsa-miR-6504-5p, hsa-miR-6722-5p, hsa-miR-6731-3p, hsa-miR-6819-3p, hsa-miR-6842-3p, hsa-miR-6877-3p, hsa-miR-6882-5p, hsa-miR-7844-5p, hsa-miR-92a-3p
